# phytochelatin biosynthetic process

Organism: Candida parapsilosis CDC317
Source: Gene Ontology annotations
Aspect: biological process
Evidence codes: IEA electronic annotation

The chemical reactions and pathways resulting in the formation of phytochelatins, any of a group of peptides that bind metals (Cd, Zn, Cu, Pb, Hg) in thiolate coordination complexes. The structure is of the type (gamma-glutamyl-cysteinyl)n-glycine, where n is 2 to 11.

Genes annotated directly (1):
- GSH2 (glutathione synthase): acts upstream of or within, IEA

Identifier: GO:0046938
Synonyms: phytochelatin anabolism; phytochelatin biosynthesis; phytochelatin formation; phytochelatin synthesis
Parent terms: is a biosynthetic process; is a phytochelatin metabolic process
